developmental and epileptic encephalopathy 100
Rattus norvegicus, Rat Genome Database disease ontology annotations

A developmental and epileptic encephalopathy characterized by onset of variable types of seizures in the first months or years of life preceded by global developmental delay that has material basis in heterozygous mutation in the FBXO28 gene on chromosome 1q42.

Identifier: DOID:0070386
Synonyms: DEE100; early infantile epileptic encephalopathy 100; FBXO28-RELATED CONDITION
Parent terms: is a autosomal dominant disease; is a developmental and epileptic encephalopathy
Evidence codes: ISO sequence orthology

Genes annotated directly (1):
- Fbxo28 (F-box protein 28): ISO from OMIM; ISO from ClinVar PMID:25356899
